glutathione-disulfide reductase (NADPH) activity
Schizosaccharomyces pombe, Gene Ontology annotations

Catalysis of the reaction: 2 glutathione + NADP+ = glutathione disulfide + NADPH + H+.

Identifier: GO:0004362
Synonyms: glutathione reductase activity; glutathione-disulfide reductase (NADP) activity; glutathione-disulfide reductase activity; glutathione-disulphide reductase activity
Parent terms: is a glutathione disulfide oxidoreductase activity; is a antioxidant activity; is a oxidoreductase activity, acting on a sulfur group of donors, NAD(P) as acceptor
Aspect: molecular function
Evidence codes: IBA biological aspect of ancestor; IEA electronic annotation; IMP mutant phenotype

Genes annotated directly (1):
- pgr1 (glutathione reductase Pgr1;glutathione-disulfide reductase Pgr1): enables, IMP PMID:9287302; IEA; IBA
